Gene set: brg1
Species: Homo sapiens
Database: Harmonizome dataset GeneRIF Biological Term Annotations
Set type: biological term
Association: gene-biological term associations from literature-supported statements describing functions of genes
Measurement: association by literature curation

Genes (59):
- BRCA1 (BRCA1 DNA repair associated)
- SMARCA4 (SWI/SNF related BAF chromatin remodeling complex subunit ATPase 4)
- IFNG (interferon gamma)
- CBX5 (chromobox 5)
- HBG1 (hemoglobin subunit gamma 1)
- BIRC7 (baculoviral IAP repeat containing 7)
- POMC (proopiomelanocortin)
- SMARCB1 (SWI/SNF related BAF chromatin remodeling complex subunit B1)
- AXL (AXL receptor tyrosine kinase)
- CCND1 (cyclin D1)
- STAT3 (signal transducer and activator of transcription 3)
- HDAC2 (histone deacetylase 2)
- IGF1 (insulin like growth factor 1)
- TP53 (tumor protein p53)
- TFF1 (trefoil factor 1)
- HIF1A (hypoxia inducible factor 1 subunit alpha)
- JUN (Jun proto-oncogene, AP-1 transcription factor subunit)
- ZNF185 (zinc finger protein 185 with LIM domain)
- TGFB1 (transforming growth factor beta 1)
- RAD23B (RAD23 nucleotide excision repair protein B)
- MITF (melanocyte inducing transcription factor)
- SMARCA2 (SWI/SNF related BAF chromatin remodeling complex subunit ATPase 2)
- KLF1 (KLF transcription factor 1)
- CIITA (class II major histocompatibility complex transactivator)
- ABCA1 (ATP binding cassette subfamily A member 1)
- TERT (telomerase reverse transcriptase)
- STK11 (serine/threonine kinase 11)
- NFKB1 (nuclear factor kappa B subunit 1)
- NR3C1 (nuclear receptor subfamily 3 group C member 1)
- TRIM27 (tripartite motif containing 27)
- ESR1 (estrogen receptor 1)
- STAT1 (signal transducer and activator of transcription 1)
- EPAS1 (endothelial PAS domain protein 1)
- MECOM (MDS1 and EVI1 complex locus)
- ARID1A (AT-rich interaction domain 1A)
- CDKN2A (cyclin dependent kinase inhibitor 2A)
- CHD4 (chromodomain helicase DNA binding protein 4)
- SMARCD1 (SWI/SNF related BAF chromatin remodeling complex subunit D1)
- PRMT5 (protein arginine methyltransferase 5)
- E2F6 (E2F transcription factor 6)
- POLB (DNA polymerase beta)
- MYOG (myogenin)
- ACTL6A (actin like 6A)
- MMP2 (matrix metallopeptidase 2)
- RUNX1 (RUNX family transcription factor 1)
- GNL3 (G protein nucleolar 3)
- E2F1 (E2F transcription factor 1)
- SRGAP3 (SLIT-ROBO Rho GTPase activating protein 3)
- REST (RE1 silencing transcription factor)
- KAT2B (lysine acetyltransferase 2B)
- HMOX1 (heme oxygenase 1)
- MMP9 (matrix metallopeptidase 9)
- CYP3A4 (cytochrome P450 family 3 subfamily A member 4)
- HNRNPU (heterogeneous nuclear ribonucleoprotein U)
- NONO (non-POU domain containing octamer binding)
- NFE2L2 (NFE2 like bZIP transcription factor 2)
- IL6 (interleukin 6)
- ERCC5 (ERCC excision repair 5, endonuclease)
- ARID1B (AT-rich interaction domain 1B)
